# medium-chain fatty acid catabolic process

Organism: Aspergillus nidulans FGSC A4
Source: Gene Ontology annotations
Aspect: biological process
Evidence codes: IBA biological aspect of ancestor; IEA electronic annotation

The chemical reactions and pathways resulting in the breakdown of a medium-chain fatty acid. A medium-chain fatty acid has an aliphatic tail containing 6 to 12 carbons.

Genes annotated directly (1):
- ANIA_06555 (putative hydrolase, alpha/beta fold family): involved in, IBA; IEA

Identifier: GO:0051793
Synonyms: medium chain fatty acid catabolic process; medium chain fatty acid catabolism; medium-chain fatty acid breakdown; medium-chain fatty acid catabolism; medium-chain fatty acid degradation
Parent terms: is a fatty acid catabolic process; is a medium-chain fatty acid metabolic process
